hsa-miR-641
Homo sapiens, Harmonizome dataset TargetScan Predicted Conserved microRNA Targets

microRNA 641. microRNAs (miRNAs) are short (20-24 nt) non-coding RNAs that are involved in post-transcriptional regulation of gene expression in multicellular organisms by affecting both the stability and translation of mRNAs. miRNAs are transcribed by RNA polymerase II as part of capped and polyadenylated primary transcripts (pri-miRNAs) that can be either protein-coding or non-coding. The primary transcript is cleaved by the Drosha ribonuclease III enzyme to produce an approximately 70-nt stem-loop precursor miRNA (pre-miRNA), which is further cleaved by the cytoplasmic Dicer ribonuclease to generate the mature miRNA and antisense miRNA star (miRNA*) products. The mature miRNA is incorporated into a RNA-induced silencing complex (RISC), which recognizes target mRNAs through imperfect base pairing with the miRNA and most commonly results in translational inhibition or destabilization of the target mRNA. The RefSeq represents the predicted microRNA stem-loop. [provided by RefSeq, Sep 2009] (NCBI Entrez Gene Database, 693226)

Link: http://www.targetscan.org/cgi-bin/targetscan/vert_70/targetscan.cgi?mirg=hsa-miR-641
Set type: microRNA
Association: target gene-microRNA associations predicted using conserved miRNA seed sequences
Measurement: association by computational motif search

Genes (532):
LMBR1 DUSP3 FAM220A GBF1 CYB5R4 FAM170B ZNF706 HSPA8 GEM FNIP1 LHX6 SECISBP2L KCNJ2 RNF145 LRATD2 LRRC8C MAPK8IP3 CCDC6 LRRC57 TRUB1 TRPS1 POLR3D IFFO2 NEMP1 PKIA
ANXA4 PTPRG MID1IP1 LIN28B EIF4A2 RIMS1 ZC3H18 MAP1B NAP1L1 KIAA1143 EIF4G2 USP44 ERLIN2 NIPAL3 PCSK2 MSANTD3-TMEFF1 RGS19 PPP6C AFTPH IRX5 RPIA CSNK1G1 HOXB2 CCDC71L TMEFF1
ZNF804A DDX5 MAP4 ANKRD13C RPS6KA4 DARS1 ATP6AP2 FGF13 ZBTB41 MARCKSL1 LRRC8B LHX1 BNC1 EPHA3 TOX LXN ILF3 ABHD13 ZNF32 PRTG DIPK1A ENPP5 RAPGEF6 ZNRF3 SLC39A11
UBE2V2 DNAJC27 CNTNAP2 BMP6 FBXL17 MRTFB ZNF275 MCOLN3 NEFH KIF5A PKP4 SCN2B NETO1 EIF4E3 GPATCH2L ENPEP KIT UHMK1 SRP72 LYPLAL1 NR2C2 ZC3H12D PANX1 TSHZ2 WDR5
OTUD6B ELAVL2 UNC13C HYCC1 FAM193A SMURF1 TP53INP2 STAG2 RAP1B GABRB2 SH2D5 KANSL1 EFCAB14 KLHL28 KIF13B FZD8 APLN HSF5 TFF3 GABPA USP33 SERP2 NRIP1 STC1 EMX2
FAT1 KATNBL1 NCOR1 BNC2 GSK3A ADAMTS5 MAPK10 MGAT4A MYT1L SPOCK2 GNG12 SIAH2 SYN2 CXCL1 WAPL CXCL2 PUS10 TMEM184C MTCH2 EPS15 TNPO3 CNDP1 HCN1 GARIN6 RAPGEF2
SMIM13 PPP3CB CDK14 ST8SIA1 UBE2Z KLHL18 GRHL1 RCOR3 SIX1 HOOK3 CISD1 TMEM135 SMARCA2 TMEM263 NCBP1 ZFHX3 CXCL3 ZKSCAN2 CBX1 GLCCI1 KMT5A SOS2 DMTF1 FBXO31 FLVCR1
TGFBR3 SMARCAD1 NPTX1 ETF1 SMIM15 MAGI3 DCAF12 BTRC PIM1 TFEC TMEM43 OLFM3 COQ9 PIK3AP1 FAXC BRD10 OSBPL3 JMY CHD7 LRRTM1 NRCAM VEZF1 EYA4 ADRB3 IGFBP4
SP3 MACROH2A1 MAN1A1 KLLN JCAD ICE1 PAM ZFAND5 NRG2 EPHB1 NFKBIZ HNRNPUL2 SNX2 SH3BP5 SKA2 EFNB1 YWHAZ IRS2 CXCR5 CPNE8 CLIC4 CSNK1G3 TBL1XR1 MED13 PHF14
OMG GNA13 TRPC3 RANBP9 PABPN1L SLC41A1 HECA RFX7 ARHGAP23 SLC30A7 SREK1 PTAR1 PARD3 GABRA1 CHODL CELF2 ZSCAN29 SOCS7 CSNK2A1 CDK6 ZNF146 FAM110B FGFR1 LCOR STIM1
BPTF NPAS3 CDCA4 BPHL PGAP1 STEAP4 DCAF7 PHF21B SS18L1 MBOAT2 MICU3 NAALADL2 C5orf22 SNX13 ZIC3 KIF1A GLYR1 GRSF1 MBNL2 EIF4B USP9X AEBP2 KMO HIGD1A HP1BP3
SLC7A14 PDCD4 TOB1 CTBP1 GATA4 IPO7 BHLHE41 INPPL1 NUP58 RDH10 TRMT10A MMD PTBP2 APC PPFIBP1 SEMA3A TLE4 HYCC2 NUS1 NFIB TEAD1 HNRNPR LRP6 SLAIN2 MAP4K3
MTMR3 PRR14L ITGB8 KAT6B ASCL1 FNDC4 UBE2D3 CSPP1 SH3BGRL3 NREP GOLT1B FGD6 GPBP1 EIF5 PATJ CCDC25 ZNF395 RPE USP37 SYNCRIP RNF141 UBE2L3 ADAM11 UNK ZRANB2
WDR72 CALM1 FNDC3A MSRB3 ROBO1 OTUD4 LRRC8A CREBL2 GOLGA1 OTX2 HNRNPD POU4F2 SLC30A4 EEA1 MYH10 SAR1B MAGI1 ZFYVE1 CDK5R1 ARHGEF37 GOSR1 COLQ MIER1 CXCL6 TCF12
DDX3X SSR1 SELENOS GRIP1 MARCHF5 HDLBP KPNA6 SLC5A1 MID2 ZSWIM6 LOXL4 SCN4A HOXB6 SATB1 DAAM2 SGTB FBRSL1 SYT6 CHD9 CDH13 TIPRL MCL1 MXI1 HPSE MTMR6
DYNLT1 PTPDC1 AASDHPPT COPS2 EFNA5 BCL2L11 HDAC9 SLC22A23 REEP1 NF1 SPTBN1 TSPAN12 PIP5K1C NMT2 RBMS1 U2SURP ZEB1 POGZ HSPA5 SYNC KCNT2 CCNJL MON2 UBN2 NR4A3
VPS53 PTP4A1 AOPEP FAM53C ZNF532 PCDH17 TFAP2A SV2A SOX11 MBNL3 WASF3 KPNA1 TLL1 ACVR2B SNRK CGGBP1 TFDP2 TRIM33 MIS12 SLC27A4 PLCL1 SBNO1 NAPEPLD MAPK4 RBMS3
ABI2 FAM135B VTI1A SREK1IP1 CNBP CELSR1 VASH2 DUSP9 RAB14 DYRK2 RSKR ZFTA TIMP3 E2F3 PRKACB SOX6 PPP1CB MARCHF3 EBF1 GPR26 MEIS1 LPCAT2 MAP4K4 MCTP2 MAF
PURB FOXP1 ENAH SYAP1 CSRNP3 LARP1 MTX3 WDR82 DNAJC6 PAFAH1B2 NFYA GPR65 NFAT5 TRDN DCUN1D5 NUFIP2 SUSD5 DCLK1 SRCIN1 BCL2L2 SAMD12 RAB5B ELL2 RHBDD1 GXYLT1
CHIC1 DSG3 STRN COL4A3 RGS7BP SHANK2 ELAPOR2 TGFBR1 SRL XIAP DYRK1A EPM2AIP1 SLC24A2 RPS6KB1 BCL11B ITCH FGD4 MAP3K2 GJC1 RIMKLA INO80D SENP5 GRK3 LRATD1 RBM33
RAB8B CREBZF TACC1 PAQR8 AMOT KCNK10 ANK2 AGPAT5 KCNA1 ANKRD40 MED1 CLYBL ZDHHC15 FEM1C HNRNPA3 SP1 CUX1 TRIM13 ZBTB7B STX17 SELENON ZNF585B FBXO28 LZTS3 APBB2
HEG1 RUNX1T1 SLC8A2 KIF3B CHL1 ACVR1C IL6ST
